DEAFNESS, CATARACT, IMPAIRED INTELLECTUAL DEVELOPMENT, AND POLYNEUROPATHY
Rattus norvegicus, Rat Genome Database disease ontology annotations

This disease is characterized by early-onset of deafness, cataract, severe developmental delay, and severely impaired intellectual development. Patients later develop polyneuropathy of the lower extremities, associated with depigmentation of the hair in that area.

Identifier: DOID:9003595
Synonyms: DCIDP
Parent terms: is a intellectual disability; is a polyneuropathy; is a cataract; is a Deafness
Evidence codes: ISO sequence orthology

Genes annotated directly (1):
- Psmc3 (proteasome 26S subunit, ATPase 3): ISO from OMIM
